# GABA catabolic process

Organism: Bos taurus
Source: Gene Ontology annotations
Aspect: biological process
Evidence codes: IBA biological aspect of ancestor; IC inferred by curator; IEA electronic annotation

The chemical reactions and pathways resulting in the breakdown of gamma-aminobutyric acid (GABA).

Genes annotated directly (2):
- ALDH5A1 (aldehyde dehydrogenase 5 family member A1): involved in, IEA
- ABAT (4-aminobutyrate aminotransferase): involved in, IC; IBA; IEA

Identifier: GO:0009450
Synonyms: 4-aminobutanoate catabolic process; 4-aminobutanoate catabolism; 4-aminobutyrate catabolic process; 4-aminobutyrate catabolism; GABA catabolism; gamma-aminobutyric acid breakdown
Parent terms: is a amino acid catabolic process; is a non-proteinogenic amino acid catabolic process
